GO term: actomyosin contractile ring
Species: Caenorhabditis elegans
Database: Gene Ontology annotations
Description: A cytoskeletal structure composed of actin filaments and myosin that forms beneath the plasma membrane of many cells, including animal cells and yeast cells, in a plane perpendicular to the axis of the spindle, i.e. the cell division plane. In animal cells, the contractile ring is located at the cleavage furrow. In budding fungal cells, e.g. mitotic S. cerevisiae cells, the contractile ring forms at the mother-bud neck before mitosis.
Identifier: GO:0005826
Synonyms: CAR; contractile actomyosin ring
Parent terms: is a contractile ring; part of cortical actin cytoskeleton; part of cell division site
Aspect: cellular component
Evidence codes: IBA biological aspect of ancestor; IDA direct assay

Genes annotated directly (1):
- cyk-1 (WAPL domain-containing protein): located in, IDA PMID:9645949

Genes annotated directly: is active in, IBA (4):
ani-1, ani-2, ani-3, rtkn-1
